Relations of Homo sapiens IRX4 in curated interaction databases, through Pathway Commons

IRX4 interacts with IFNA10 (IntAct) [PMID 33179750]; IFNA16 (IntAct) [PMID 33179750]; IFNA17 (IntAct) [PMID 33179750]; IFNA21 (IntAct) [PMID 33179750]; IFNA4 (IntAct) [PMID 33179750]; KIF20A (BioGRID) [PMID 31586073]; LINC00839 (BioGRID) [PMID 30631154]; MAGEA1 (BioGRID) [PMID 33961781]; NPM1 (BioGRID) [PMID 11382777]; PML (BioGRID) [PMID 11382777]; POU6F2 (IntAct/BioGRID) [PMID 32296183]; RARA (BioGRID/HPRD) [PMID 11382777].